Gene list: opa3
Organism: Homo sapiens
Source: Harmonizome dataset GeneRIF Biological Term Annotations
Set type: biological term
Association: gene-biological term associations from literature-supported statements describing functions of genes
Measurement: association by literature curation
optic atrophy 3 (autosomal recessive, with chorea and spastic paraplegia). The mouse ortholog of this protein co-purifies with the mitochondrial inner membrane. Mutations in this gene have been shown to result in 3-methylglutaconic aciduria type III and autosomal dominant optic atrophy and cataract. Multiple transcript variants encoding different isoforms have been found for this gene. [provided by RefSeq, Oct 2009] (NCBI Entrez Gene Database, 80207)

Genes (2):
- OPA1 (OPA1 mitochondrial dynamin like GTPase)
- OPA3 (outer mitochondrial membrane lipid metabolism regulator OPA3)
